Cell type: Matrifibrocyte, Heart
Species: Mus musculus
Database: CellMarker 2.0
Papers: Dynamic Interstitial Cell Response during Myocardial Infarction Predicts Resilience to Rupture in Genetically Diverse Mice. Cell reports 2020 (PMID 32130914)
Tissue: Heart
Condition: normal

Marker genes (7):
- Col8a1 (collagen, type VIII, alpha 1): experiment (PMID 32130914)
- Thbs4 (thrombospondin 4): experiment (PMID 32130914)
- Sfrp2 (secreted frizzled-related protein 2): experiment (PMID 32130914)
- Ecrg4 (ECRG4 augurin precursor): experiment (PMID 32130914)
- Ccn5 (cellular communication network factor 5): reported as Wisp2; experiment (PMID 32130914)
- Meox1 (mesenchyme homeobox 1): experiment (PMID 32130914)
- Comp (cartilage oligomeric matrix protein): experiment (PMID 32130914)
